Disease: Diabetes, Deafness, Developmental Delay, and Short Stature Syndrome
Species: Homo sapiens
Database: Rat Genome Database disease ontology annotations
Description: A disease characterized by childhood-onset autoantibody-negative diabetes mellitus and bilateral sensorineural deafness, as well as short stature, microcephaly, and developmental delay. Caused by homozygous mutation in the MANF gene on chromosome 3p21.
Identifier: DOID:9008819
Synonyms: DDDS
Parent terms: is a sensorineural hearing loss; is a microcephaly; is a Dwarfism; is a Developmental Disabilities; is a diabetes mellitus
Evidence codes: IAGP association of genotype and phenotype

Genes annotated directly (1):
- MANF (mesencephalic astrocyte derived neurotrophic factor): IAGP from ClinVar; IAGP from OMIM; IAGP from ClinVar PMID:25741868
